Breast_Speers09_52genes_OverExpressedNegativeCancer
Homo sapiens, GeneSigDB

Supplementary Table 2: Kinases overexpressed in ER?negative breast cancer

Tissue: Breast
Study organism: Human
Platform: affy_U133A
Source paper: PMID 19808870, ST21

Genes (51):
- AK2 (adenylate kinase 2)
- AURKB (aurora kinase B)
- BUB1 (BUB1 mitotic checkpoint serine/threonine kinase)
- CCL4 (C-C motif chemokine ligand 4)
- CDC7 (cell division cycle 7)
- CDK1 (cyclin dependent kinase 1)
- CHEK1 (checkpoint kinase 1)
- CXCL10 (C-X-C motif chemokine ligand 10)
- DAPK1 (death associated protein kinase 1)
- EGFR (epidermal growth factor receptor)
- EPHA2 (EPH receptor A2)
- EPHB2 (EPH receptor B2)
- EPHB4 (EPH receptor B4)
- EPHB6 (EPH receptor B6)
- IRAK1 (interleukin 1 receptor associated kinase 1)
- LCK (LCK proto-oncogene, Src family tyrosine kinase)
- LIMK2 (LIM domain kinase 2)
- LYN (LYN proto-oncogene, Src family tyrosine kinase)
- MALT1 (MALT1 paracaspase)
- MAP2K6 (mitogen-activated protein kinase kinase 6)
- MAP3K5 (mitogen-activated protein kinase kinase kinase 5)
- MAP4K2 (mitogen-activated protein kinase kinase kinase kinase 2)
- MAP4K4 (mitogen-activated protein kinase kinase kinase kinase 4)
- MAPK1 (mitogen-activated protein kinase 1)
- MELK (maternal embryonic leucine zipper kinase)
- MET (MET proto-oncogene, receptor tyrosine kinase)
- PDXK (pyridoxal kinase)
- PFKP (phosphofructokinase, platelet)
- PGK1 (phosphoglycerate kinase 1)
- PIK3CB (phosphatidylinositol-4,5-bisphosphate 3-kinase catalytic subunit beta)
- PIM1 (Pim-1 proto-oncogene, serine/threonine kinase)
- PRKX (protein kinase cAMP-dependent X-linked catalytic subunit)
- PRPS1 (phosphoribosyl pyrophosphate synthetase 1)
- PTK7 (protein tyrosine kinase 7 (inactive))
- RAF1 (Raf-1 proto-oncogene, serine/threonine kinase)
- RPS6KA1 (ribosomal protein S6 kinase A1)
- RPS6KA3 (ribosomal protein S6 kinase A3)
- RYK (receptor like tyrosine kinase)
- SEPHS1 (selenophosphate synthetase 1)
- SGK1 (serum/glucocorticoid regulated kinase 1)
- SMG1 (SMG1 nonsense mediated mRNA decay associated PI3K related kinase)
- SRPK1 (SRSF protein kinase 1)
- STK17B (serine/threonine kinase 17b)
- STK38L (serine/threonine kinase 38 like)
- TLR1 (toll like receptor 1)
- TTK (TTK protein kinase)
- UCK2 (uridine-cytidine kinase 2)
- UGP2 (UDP-glucose pyrophosphorylase 2)
- VRK2 (VRK serine/threonine kinase 2)
- YES1 (YES proto-oncogene 1, Src family tyrosine kinase)
- YWHAQ (tyrosine 3-monooxygenase/tryptophan 5-monooxygenase activation protein theta)
